Phylloscopus occipitalis: curated Gene Ontology annotations
Source: UniProt-GOA
Evidence codes: ISS sequence or structural similarity

absorption of visible light (biological process, GO:0016038)
- SWS2 (G-protein coupled receptors family 1 profile domain-containing protein): involved in, ISS
